GO term: intracellular cholesterol transport
Species: Canis lupus familiaris
Database: Gene Ontology annotations
Description: The directed movement of cholesterol, cholest-5-en-3-beta-ol, within cells.
Identifier: GO:0032367
Parent terms: is a cholesterol transport; is a intracellular sterol transport
Child terms with annotated genes: receptor-mediated endocytosis involved in cholesterol transport (1); vesicle-mediated cholesterol transport (6); lysosome to ER cholesterol transport (4)
Aspect: biological process
Evidence codes: IBA biological aspect of ancestor; IEA electronic annotation; IMP mutant phenotype; ISS sequence or structural similarity

Genes annotated directly (6):
- NPC2 (NPC intracellular cholesterol transporter 2): involved in, IEA; ISS; IBA
- STARD4 (StAR related lipid transfer domain containing 4): involved in, IEA; IBA
- A0A8I3PDV0: involved in, IEA; IBA
- LOC119876012 (NPC intracellular cholesterol transporter 2): involved in, IEA; IBA
- STAR (steroidogenic acute regulatory protein): involved in, IBA; IEA
- TSPO2 (translocator protein 2): involved in, IMP PMID:32358067; IEA

Genes annotated directly: involved in, IEA (6):
- NPC1 (NPC intracellular cholesterol transporter 1)
- GRAMD1C (GRAM domain containing 1C)
- OSBP (oxysterol binding protein)
- VPS4A (vacuolar protein sorting 4 homolog A)
- ABCA1 (ATP binding cassette subfamily A member 1)
- RELCH (RAB11 binding and LisH domain, coiled-coil and HEAT repeat containing)

Further genes annotated to more specific terms (10):
ARL8B DCTN1 LDLRAP1 OSBPL1A PIP4K2A RILP TPCN2 VPS51 VPS53 VPS54
